Organism: Homo sapiens
Source: miEAA, miRWalk GO mature

microRNAs (11):
- hsa-let-7b-5p
- hsa-miR-16-5p
- hsa-miR-196b-5p
- hsa-miR-22-3p
- hsa-miR-221-3p
- hsa-miR-222-3p
- hsa-miR-331-3p
- hsa-miR-335-5p
- hsa-miR-365a-3p
- hsa-miR-744-5p
- hsa-miR-99a-5p

microRNA set: GO0048240 sperm capacitation
